WWTR1 (WW domain containing transcription regulator 1)
Homo sapiens, TFLink, small- and large-scale evidence

Targets (6):
- ASNS (asparagine synthetase (glutamine-hydrolyzing))
- BAK1 (BCL2 antagonist/killer 1)
- BAX (BCL2 associated X, apoptosis regulator)
- IGFBP1 (insulin like growth factor binding protein 1)
- LTBR (lymphotoxin beta receptor)
- SMAD3 (SMAD family member 3)
